Gene list: Medullary Thymic Epithelial Cell Type 3 - Thoracic Thymus
Species: Homo sapiens
Database: Enrichr library HuBMAP ASCTplusB augmented 2022
Set type: marker genes of a cell type
Resource: https://hubmapconsortium.github.io/ccf-asct-reporter/

Genes (105):
RASSF10, RAMP3, CCL8, SBSN, SDC2, CYP4X1, CPZ, SCGB1D2, DPT, KRT6C, TPBG, PTN, SPINK5, PERP, LGALS7B, DSG1, ADGRF5, CST1, FGFBP1, SLPI, SNCG, SOX17, LY6D, SPRR1B, NTF4,
KRT7, CLCA2, CALML5, KRT6A, MAL2, WFDC5, PI3, ADAMTS5, FERMT1, SERPINB13, DMRT2, DEFB1, LGALS7, CCM2L, ACKR1, MXRA5, RP11-766F14.2, S100A7, KRT5, RNASE7, CCL21, IL20RA, KRT6B, TCIM, SFRP1,
TMEM54, FOXS1, ALDH3A1, PDZK1IP1, SFN, EHF, TACSTD2, HTRA1, S100A9, KLK5, CXCL11, KRT19, FBXL7, TM4SF1, S100A2, LYPD2, PLAAT1, CXCL12, SAA1, FABP4, SMOC2, PKP1, TPPP3, PRSS22, SERPINB4,
IGFBPL1, AQP5, HS3ST6, SFTPA2, KRT75, NES, NTN4, SOD3, NTF3, IBSP, IVL, KRT14, SIX2, KRT16, CCL2, FMO2, ADRA2C, SPINK5 (general mTEC(III)), KRTDAP, BBOX1, GJA5, KRT13, CCDC3, KRT78, SERPINB3,
S100A14, PAX9, PPBP, EFS, KRT23
